Organism: Homo sapiens
Source: Enrichr library lncHUB lncRNA Co-Expression
Set type: genes whose expression correlates most with the named gene across public RNA-seq samples
Resource: https://amp.pharm.mssm.edu/lnchub/

Genes (100):
CCNJL, HAPSTR1, ST8SIA4, ZNF460, WFDC3, OCLN, ZNF718, PCDHB12, SLC6A14, SPATA6L, MACC1, ZBED6, XKRX, KCNQ3, ROS1, NUP210L, NDNF, GPCPD1, IL5, ZNF484, SFTA3, SPINT4, LMO3, ADGRF1, BLID,
FCHO2, SLCO1B7, CATSPERT, KRABD5, CNMD, ARRDC3, CDKL2, SLC22A31, HOPX, ESYT3, CFAP221, FAM227A, XAGE1B, NAPSA, UBE2W, TREM1, CAPN8, VMP1, SNX30, MYBPHL, SLF1, OSMR, XPR1, XAGE1A, ZBTB37,
PIGA, RO60, SNX13, TAS2R30, WFDC13, IFNAR2, CTSH, RGS17, ATP11A, NOTCH2NLA, MAGEC3, SFTA2, SPTB, LPCAT1, TANC2, SFT2D2, POU6F2, KITLG, PLCH1, TMEM167A, ADAM20, GLS, MBIP, ZNF678, RAPH1,
KIAA0825, RPS6KA3, DPY19L1, SGMS1, WDR74, CCDC7, ZNF493, POU5F2, WFDC10B, ZC3H11A, ZDHHC21, ZDHHC9, WSB1, BTBD9, TOR1AIP2, SLFN5, OR4K14, POU3F2, SPRED1, RNF19A, LPP, OR10AD1, ANKRD36C, SFTPB, SLC34A2

Set: LINC01455
